Relations of Homo sapiens HOXA9 in curated interaction databases, through Pathway Commons

HOXA9 interacts with ATF2 (BIND) [PMID 15546613]; BRPF3 (BioGRID) [PMID 31753913]; CHCHD2 (BioGRID) [PMID 33961781]; CREBBP (BioGRID/HPRD) [PMID 11585930, 15161102]; CUL4A (BioGRID) [PMID 14609952]; DVL2 (BioGRID) [PMID 34299191]; E2F1 (BIND) [PMID 11799067]; E2F4 (BIND) [PMID 11799067, 15525513, 15782160]; ERBIN (IntAct) [PMID 31585087]; FLI1 (BIND) [PMID 15735734]; FYN (BioGRID) [PMID 33961781]; GCM1 (BIND) [PMID 15864327]; HDAC1 (IntAct) [PMID 23455154]; IFNA10 (IntAct) [PMID 33179750]; IGF1R (IntAct) [PMID 31585087]; JUN (BIND/HPRD) [PMID 11551904, 15546613]; KDR (IntAct) [PMID 31585087]; KLHL21 (BioGRID) [PMID 33961781]; KMT2A (BIND) [PMID 15960974]; KRTAP10-1 (BioGRID) [PMID 32296183]; KRTAP9-3 (IntAct/BioGRID) [PMID 32296183]; MEIS1 (BioGRID/HPRD) [PMID 9343407, 10082572]; MEIS2 (HPRD) [PMID 15161102]; NFKBIA (HPRD) [PMID 15161102]; PBX1 (BIND/BioGRID/HPRD) [PMID 10082572, 12520008].
HOXA9 interacts with PBX2 (BIND/BioGRID/HPRD) [PMID 10082572, 12520008]; PBX3 (BioGRID/HPRD) [PMID 10082572]; PLSCR1 (IntAct/BioGRID/HPRD) [PMID 16189514]; POLR2A (BIND) [PMID 15899964]; PRMT5 (IntAct/BioGRID) [PMID 22269951]; PTBP3 (IntAct) [PMID 22575643]; RBL2 (BIND) [PMID 15525513]; RBPMS (IntAct/BioGRID/HPRD) [PMID 16189514]; RNF4 (BioGRID) [PMID 29180619]; S100A2 (BioGRID) [PMID 33961781]; S100P (BioGRID) [PMID 33961781]; SELENBP1 (BioGRID) [PMID 33961781]; SH2B3 (IntAct) [PMID 31585087]; SIM2 (BIND) [PMID 11782478]; SMAD2 (HPRD) [PMID 11042172]; SMAD4 (BioGRID/HPRD) [PMID 11042172]; SUZ12 (BIND/IntAct) [PMID 15225548, 23455154]; TAF1 (BIND) [PMID 15899964]; TRIM25 (BioGRID) [PMID 29117863]; TRIM68 (BioGRID) [PMID 33961781]; TRIP6 (IntAct/BioGRID/HPRD) [PMID 16189514, 19060904, 33961781].
HOXA9 is in a complex with SMAD6 (CORUM) [PMID 10722652].